Phenotype: benomyl response variant
Species: Caenorhabditis elegans
Database: WormBase phenotype annotations
Description: Animals exhibit variations in their response to the microtubule-depolymerizing drug benomyl, compared to that observed in control animals.
Identifier: WBPhenotype:0001854
Parent terms: is a drug response variant

Genes whose perturbation gives this phenotype (1):
- ben-1 (Tubulin beta chain): (allele) WBPaper00055524; (allele) WB:WBVar00144378
